# Yaba-like disease virus 72L protein (gene: 72L)

Organism: Homo sapiens
Source: Enrichr library Virus-Host PPI P-HIPSTer 2020
Set type: human proteins that interact, or are predicted to interact, with a virus or viral protein
Resource: http://phipster.org/

Genes (60):
ABL1 ACTN1 ACTN2 ACTN4 AHCY APOA4 APP BAG3 BAG4 CAND1 CDC27 CDK2 CDK5 CREBBP CTNNA2 CTNNB1 DUSP1 DUSP13B DUSP28 DUSP4 EGFR EP300 EZR FKBP8 GRB2
GTF2A2 HOXA1 HOXB1 HSPA4 KALRN LIG4 LIN7C LRPAP1 NCOR1 NPM1 PKM POU2F1 PPP5D1P PRKACA PSTPIP1 RAD23B RNF31 SGTA SIN3A SOX2 SPTA1 SPTAN1 SRC STAT1 STAT3
STK25 STX1B TNNI1 TNNI2 TUBA1A TUBG1 UBC ULK3 YWHAQ YWHAZ
